# muscle glycogen storage disease

Organism: Homo sapiens
Source: Alliance of Genome Resources disease annotations
Evidence codes: IAGP association of genotype and phenotype

A glycogen storage disease charaterized by childhood-onset condition with exercise intolerance, arrhythmia, cardiomyopathy, and sudden death that has material basis in homozygous mutation in the GYS1 gene which encodes muscle glycogen synthase, on chromosome 19q13.

Associated genes (1):
- GYS1 (glycogen synthase 1): implicated, IAGP

Identifier: DOID:0061272
Synonyms: Glycogen Storage Disease 0, Muscle; GLYCOGEN STORAGE DISEASE DUE TO MUSCLE AND HEART GLYCOGEN SYNTHASE DEFICIENCY; GSD 0b; GSD0B; GYS1-RELATED CONDITION; Muscle Glycogen Synthase Deficiency
Parent terms: is a autosomal recessive disease; is a glycogen storage disease
